Organism: Canis lupus familiaris
Source: Gene Ontology annotations
Aspect: molecular function
Evidence codes: IEA electronic annotation

Genes annotated directly (1):
- NAGA: enables, IEA

GO term: alpha-N-acetylgalactosaminidase activity
Catalysis of the hydrolysis of terminal non-reducing N-acetyl-D-galactosamine residues in N-acetyl-alpha-D-galactosaminides.
Identifier: GO:0008456
Parent terms: is a hexosaminidase activity
